Factor: Sp3 (trans-acting transcription factor 3)
Species: Mus musculus
Database: ChIP-Atlas target genes
Method: ChIP-seq peaks within 1 kb of the transcription start site, averaged over public experiments; at most 1,000 genes are listed

Genes ranked by mean peak score (1000):
Denr, Akap11, Wdr77, Atp5pb, Zbtb40, Calcoco1, Psmd5, Scamp5, Arf3, Qrich1, Supt5, Rbm39, Ube2b, Mysm1, Cdk12, Rraga, Ccdc107, Psmb2, Marchf7, Eif4a3, Pibf1, Dis3, Rbm26, Ireb2, Ddx59,
Banp, Brf1, Prdx1, Naa35, Mapk14, Zfp566, Puf60, Rps3a1, Ankfy1, Zzz3, Tmem131, Micos10, Golm2, Adnp, Styxl1, Mdh2, Stxbp4, Cox11, Nudt1, B230219D22Rik, Stag3, Gpc2, Rita1, Ddx54, Sugt1,
Rpl26, Upf3a, Pop7, Acly, Sugp1, Mau2, Vps4a, Lamp1, Dynlt1b, Mib2, 2410002F23Rik, Ddhd2, Mob1a, Spdl1, Zc3h13, Wnk1, Atp6v0c, Ube2d3, Por, Wwox, Tas1r1, Nol9, Uhrf2, Ikzf5, Acadsb,
Hspa4, Smarca5, Abhd18, Poldip3, Haspin, Tmem87b, Rps19, Nsfl1c, Creld2, Alg12, Mfsd8, Gga1, Ercc6l2, Nop14, Grk4, Rfesd, Cenpu, Cdc5l, Tmem65, Zcchc14, Mtdh, Map2k2, Smdt1, Kazald1, Atf7,
Med1, Xpc, Lsm3, Ccdc85c, Get4, Tmem209, Ssmem1, Ppp1r2, Btbd10, Nptn, Exo5, Ccdc28a, Cct8, Ist1, Wdr27, 1600012H06Rik, Map3k7, Foxj1, Akip1, Ddx20, Rc3h2, Grb2, Rps28, Ndufa7, Stk38l,
Stxbp5l, Slc25a4, Ptpn4, Sh2b3, Josd2, Spsb3, Nubp2, Aspscr1, Tspyl1, Rps12, Phf5a, Aco2, Fubp1, Dnajb4, Smc3, Ubr3, Smg7, Setmar, Tmem53, Armh1, Tmem183a, Mbtps1, Edrf1, Atp9b, Gatad2a,
Snx5, Mgme1, Rps6ka1, Zfp219, Rnpc3, Gtf2a1, Als2, Rab33b, Vdac3, Lsm14a, Zfp41, Ssr4, Idh3g, Mms22l, Cul5, Med16, Nsun3, Supt4a, Dffa, Usp53, Coq9, Ciapin1, Smc1b, Nol11, Spata33,
Chmp1a, Ppp4r3b, Smarcd2, Prpf40b, 4833439L19Rik, Ints13, Fgfr1op2, Ctr9, Tsnaxip1, Ranbp10, Rpp38, Kif17, Slc25a11, Rnf167, Fitm2, Zwilch, Rpl4, Clptm1, Ccdc14, Rpl7a, Med22, Micu2, Mien1, Dars1, Dstn,
Srsf10, Fmnl3, Ppm1g, Tcf25, Sppl2b, Lsm7, Ppp2r5c, Chuk, Thap11, Dynll1, Ehd1, Atf2, Mrps7, Gga3, Xpr1, Cyp51, Zfp317, Eif5, Slc35b4, Mknk1, Rpl12, Lrsam1, Smg5, Rpl10a, Celf6,
Aars2, Ctnnb1, Cd2ap, Abl2, Dzip3, Cip2a, Snapin, Cpt2, Psma2, Mrpl32, Haus1, Bcas3, Rassf8, Slc61a1, Rab28, Armc5, Zfp696, Prpf4, Mtch2, Cdc26, Heca, Drg1, R3hcc1l, Adss, Smim10l1,
Tmem129, Tacc3, Pim3, Ninl, Lrrc36, Kctd19, Osbpl8, Med4, Fam76a, Slc5a6, Atraid, Tent4b, Pak2, Ccdc9, Sec62, Pbld2, Hnrnph3, Cep85, Usp47, Sec23ip, Nanp, Tmco1, Usp33, Ppp2r2a, Yif1b,
BC004004, H4f16, Tmem134, Aip, Rnf19b, Tead1, Spryd7, Hyou1, Cdpf1, Zpbp2, Acss2, Tubgcp5, Camta1, Myef2, Mrps28, Dtd2, Ndufa6, Rbx1, Fadd, Zfp784, Srpra, Gpatch3, Foxred1, Vps35, Orc6,
Rictor, Senp8, Myo9a, Asxl1, Herc1, Ttc14, Copb2, Tspan4, Polr2l, Cfap20, Diablo, Pxn, Cnpy3, Itm2b, Kctd9, Cdca2, Mettl16, Glce, Septin7, Atg12, Ap3s1, Hexim2, Rpl23, Mrps14, Trappc2,
Ofd1, Chaf1b, Naa38, Cyb5d1, Npm1, Rps7, Tmem41b, Cep72, Zdhhc20, Slc25a15, Ndufa12, Dbr1, Sqstm1, Tmem170, Agl, Riok2, Pcif1, Wasl, Slc26a8, Mob1b, Ggnbp2, Icmt, Taf1d, Bkgd, Kctd20,
Ints2, Ergic2, Otud3, Sh3glb1, Slc5a3, Mrps6, Brat1, Etnk2, Elmo2, Vps37c, Phf12, Pih1d1, Aldh16a1, Mtrf1l, Rnf4, Commd6, Depdc7, Dctn2, Dipk2a, Vkorc1l1, Luc7l2, Zbtb2, Mre11a, Ankrd49, Zkscan2,
Matr3, Ints9, Hmbox1, 9430038I01Rik, Eif1ad, Banf1, Gemin5, Ywhag, Bclaf1, Bzw2, Ankmy2, Usp31, Ttc16, Ptrh1, Tpst2, Pip4k2b, Tonsl, Uqcrq, Sec11a, Rmc1, Fam220a, Ralbp1, Trip13, Brd9, H3f3a,
Wdr59, Dnajc27, Zfp507, Stub1, Mrtfb, Plekhf2, Reep6, Pcsk4, Gfod2, Pnkd, Tmem94, Radil, Pdcl3, Polr2b, Noa1, Hsbp1, Crebzf, Slc39a7, Rxrb, Kif2a, Adh5, Azin2, Slc15a4, Slc17a5, Tmem63b,
Mrpl14, Ncapg2, Zcwpw2, Azi2, Cyth3, Svbp, Esd, Fam135a, Ebpl, Atp7b, Alg11, Rhbdf2, Phf13, Psmc6, Coro1b, Kcnk18, Ccni, 2010109A12Rik, Upf1, Zfp511, Tubgcp2, Ablim2, Nxt1, Chst12, Cenpt,
Cdc42se2, Meiosin, Exosc10, Cpap, Fhip2b, Sap18b, Sap18, Tsc1, Rnf149, Faap100, Asph, Herc4, Kif13b, Cct5, Atpsckmt, Smpd3, Psmd12, Ccser2, Epas1, Dnaja2, Mpc2, Dcaf6, Nudt2, Kif24, Gpc5,
Mmaa, Ska3, Mrpl57, Cep295, Swap70, Ripk2, Klhl22, Ttc32, Pole4, Gdi2, Myo9b, Haus8, Rfx2, Tmem208, Fbxl9, Ppp1ccb, Ppp1cc, Fbxo48, Slbp, Taf6, Cnpy4, Eml4, Slc41a1, Ramac, Tagap1,
Mtch1, Rad23b, Lrpprc, Gns, Rnf166, Ctu2, Morc3, Akirin1, Slc12a2, Inava, Ginm1, Mapk6, Wipi2, Cap1, Thap1, Thada, Ankle1, Nrbf2, Pnpla6, Smg9, Mrpl38, Tmem68, Tgs1, Rbfa, Prickle4,
Frs3, Ssbp1, Ppp1r37, Snrpd2, Qpctl, Gle1, Bin3, Gpr19, Plbd2, Desi2, Dgke, Arfgap3, Rps2, Churc1, Spop, Rbck1, Arf1, Nudt8, Slc39a3, Ttc4, Usp35, Pex10, Kctd21, Rims3, Aacs,
Gtpbp2, 2310022B05Rik, Gpatch8, Ncoa4, Mmp17, Nkd1, Thap7, Cntrl, Neto2, Pgap3, Slc25a28, Btg3, Srcap, Abca5, Cdc37, Capza2, Kctd5, Sec61a2, Dgat1, Tmx3, Epb41l2, Gm27021, Emc8, Cox4i1, Smurf2,
Pcnt, Coa7, Ube2i, Narf, Dhx9, Snx25, Zhx1, Slain1, Pxmp2, Pole, Ccm2, Mtfr1l, Wdr73, Mettl8, Dcaf17, Slc18a1, Atp6v1b2, Bnip3, Metap1, Degs1, Psen2, Cand1, Tango6, Peli1, Phaf1,
Msh3, Dhfr, Mrps24, Lsm14b, Raf1, Polr2e, Nr1h2, Tma16, Hectd4, Fam20b, Skic8, Slc29a4, Uba6, Cd164, Sec63, Mrpl27, Eme1, Smndc1, Etfa, Dgat2, Trim28, Wdfy2, Nudt14, Nup188, Dolk,
Yod1, Aco1, Fbxo33, Ddhd1, Eif4g1, Shprh, Adnp2, Slc12a5, Rab4b, Gdpgp1, Cib1, Rpl17, Card19, Ing5, Srsf4, Cyc1, Csnk1d, Polr1d, Lnx2, Kidins220, Ptpn1, Lrif1, Cnot8, Tbc1d23, Ddb1,
Arl2bp, Srp19, Sntb2, Rab22a, Entpd2, Vps4b, Psmg1, Cyb5r3, Paxip1, Wdr6, Vps26a, Mrpl40, Hira, Trp53bp2, Taok3, Cd81, Uchl5, Ro60, Garnl3, Pigk, Abcf1, Med20, Gm20517, Bysl, Nktr,
Nucleolin, Pcmtd1, Fzd6, Atp5mc1, Ogfod3, Hexd, Map2k7, Srsf2, Mfsd11, Adam10, Ankef1, Mtmr10, Yipf3, Polr1c, Ubap2, Kmt2a, Trim24, Ikbip, Cyb561d1, Apaf1, Slc39a9, Erh, Nup58, Luzp1, Lrpap1,
Tesk2, Rps17, Srm, Plod2, Abi1, Kin, Atp5f1c, Zfp319, Usb1, Ubc, Mapk8, Prrc2a, Mims2, Fdft1, Fcho2, Fam227b, Dtwd1, Afg1l, Fbrs, Ier3ip1, Kank2, Plscr3, Pdxdc1, Mpv17l, Fancc,
Fzd9, Ncapd2, Mrpl51, Ilrun, Psph, Cct6a, Hmgn1, Rab5c, Ppp2r3a, Tpt1, Ulk1, Mad2l2, Ppp4r4, Klf4, Zfand2b, Anln, Matcap2, Immp2l, Atp1b3, Slc41a3, Setd1a, Hells, Hemk2, Kif1c, Inca1,
Ccnb1, Atp13a2, Fech, Baiap2l1, Tcaim, Zbtb7a, Dhrs13, Sprtn, Exoc8, Rpap2, Glmn, Snx21, Plcg1, Siral2, Prr5, Pds5b, Polr3h, Fbxo11, Akap1, Ppara, Slc25a23, Calm1, Sf3a2, Plekhj1, Ptges3,
Acaa2, Tcf3, Rfx3, Zfp286, Gga2, Ifrd1, Suv39h1, Gatd3a, Socs6, Pmf1, Rpl27a, Cetn3, Sucla2, Rab6a, Ctps1, Taf9, Rad17, Ak6, Lcmt1, Kdelr2, Nmd3, Bach1, Tbl2, Cep43, Nfat5,
Cacybp, Atp6v1e1, Gbe1, Nfyc, Mif4gd, Ola1, Tmem116, Erp29, Tle6, Wdr41, Kiz, Bckdk, Hspa12a, Eno4, Csde1, Zfp408, Fam234a, Fam193a, Rpl8, Ncapg, Prdx4, Ube2q1, Ccdc112, Mex3c, Ell,
Casp9, Aptx, Hlf, Il17ra, Polr2d, Ptgr2, Zfp512b, Rfxank, Mef2bl, Borcs8, Pole3, 4933430I17Rik, Cd2bp2, Aunip, Mark4, Agbl3, Cmc2, Cenpn, Tmem39b, Nipsnap2, Zfp639, Cry1, Troap, Nek3, Myl6b,
Frmd6, Limk1, Dop1b, Eea1, Tuft1, Rapgef6, Mrps17, Mtf2, Slc35e1, Hps5, Gtf2h1, U2af1, Tasor2, Inpp5f, 1810055G02Rik, Map10, Lrrc42, Ift25, Glg1, Jund, Ccnt1, Myo6, B4galt5, Ankrd13c, Tcf4,
Prpf3, Mdm2, Fbxo3, 4931422A03Rik, Sbno1, Timeless, Sin3b, Kat8, Crebl2, Ythdf1, Serinc3, Ptprs, Nolc1, Cox7a2l, Rhbdd2, Insig1, Cyth1, Mbd2, Mvk, Mmab, Vma12, Poldip2, Lyrm4, Fars2, Sowahc,
Septin10, Shb, Cul3, Aldh9a1, Anapc4, LOC114841036, Fkbp2, Zfp53, Ppp1r13b, Ppp2r1b, Tbc1d13, Ubr5, Rabep2, Rab3ip, Cfap410, Ap3m1, Adk, Usp3, Nipsnap3b, Hnrnpd, Napepld, Rab3d, Arhgap33, Bzw1, Rbm15,
Matcap1, Pak4, Syce2, Stx12, Gpbp1l1, Atp6v1f, Ints6, Zfp672, Mcts2, Relch, Pign, Fus, Rps23, Fbxo47, Limk2, Exd1, Chp1, Zfp346, Tjp1, Trappc2l, Klhl5, Galns, Prex1, H2az2, Gins1,
Erlin2, Nphp3, Foxo6, Ptges2, Fig4, Cep350, Ak9, Rps15a, Pou4f1, Usp12, Phf10, Tbc1d1, Prc1, Ankrd6, Abcb9, Ube2h, Spout1, Micu1, Abl1, Cmas, Hspbp1, Oaz2, Pdik1l, Prkcb, Lysmd3,
Gpr155, Wdr91, Snapc2, Dock6, Pkd1, Kctd3, 1110004F10Rik, Cdk17, Mtrf1, Gid8, Dido1, Rmi1, Hnrnpk, Trim59, Nek8, Wiz, Commd10, Srp54a, Spag16, Zfp706, Pabpc1, Zfp1, Me2, Reck, Mafk
